Organism: Saccharomyces cerevisiae
Source: YeastEnrichr library GO Biological Process 2018
Set type: genes annotated to a Gene Ontology biological process

Genes (67):
ARF1, AVL9, BET1, BST1, CDC1, CHS7, COY1, ELO3, EMP24, EMP46, EMP47, ENT3, ENT5, ERD2, ERV14, ERV15, ERV25, ERV29, GEA1, GEA2, GET1, GET2, GET3, GLO3, GYL1,
HRR25, MRS6, NEO1, RER1, RER2, RET2, RET3, SEC17, SEC20, SEC21, SEC22, SEC23, SEC26, SEC27, SEC28, SEC31, SEC39, SMY2, SNX3, SNX4, SVP26, TCA17, TED1, TIP20, TRS120,
TRS130, TRS65, TRS85, TRX1, TRX2, UFE1, UIP5, USE1, USO1, VPS45, YET1, YET2, YET3, YIF1, YOS1, YPT1, YPT6

Gene list: SEC18
